microRNA set: Amyotrophic lateral sclerosis (part 1 of 2)
Species: Homo sapiens
Database: miEAA, KEGG mature

microRNAs (2069):
hsa-miR-3690, hsa-miR-659-3p, hsa-miR-6875-5p, hsa-miR-568, hsa-miR-1299, hsa-miR-4717-3p, hsa-miR-6764-3p, hsa-miR-488-5p, hsa-miR-767-5p, hsa-miR-7705, hsa-miR-599, hsa-miR-590-3p, hsa-miR-6785-5p, hsa-miR-4695-5p, hsa-miR-4469, hsa-miR-1253, hsa-miR-302b-5p, hsa-miR-181a-5p, hsa-miR-3162-3p, hsa-miR-5693, hsa-miR-378a-3p, hsa-miR-4772-5p, hsa-miR-644a, hsa-miR-4650-3p, hsa-miR-548ah-3p,
hsa-miR-6754-5p, hsa-miR-585-5p, hsa-miR-6823-3p, hsa-miR-4478, hsa-miR-876-5p, hsa-miR-7152-5p, hsa-miR-580-5p, hsa-miR-6080, hsa-miR-1279, hsa-miR-4533, hsa-miR-181b-5p, hsa-miR-1233-3p, hsa-miR-624-5p, hsa-miR-197-5p, hsa-miR-6514-5p, hsa-miR-10a-5p, hsa-miR-6858-3p, hsa-miR-125b-1-3p, hsa-miR-892b, hsa-miR-6770-3p, hsa-miR-214-5p, hsa-miR-6882-5p, hsa-miR-8085, hsa-miR-544a, hsa-miR-504-5p,
hsa-miR-552-3p, hsa-miR-3610, hsa-miR-3180-5p, hsa-miR-4684-5p, hsa-miR-518f-3p, hsa-miR-548az-3p, hsa-miR-4460, hsa-miR-548d-5p, hsa-miR-6759-5p, hsa-miR-3911, hsa-miR-4477a, hsa-miR-6769b-3p, hsa-miR-4690-5p, hsa-miR-192-3p, hsa-miR-8060, hsa-miR-4736, hsa-miR-378a-5p, hsa-miR-486-3p, hsa-miR-4753-5p, hsa-miR-1294, hsa-miR-3152-5p, hsa-miR-373-3p, hsa-miR-1255b-5p, hsa-miR-196a-5p, hsa-miR-129-2-3p,
hsa-let-7d-5p, hsa-miR-6082, hsa-miR-802, hsa-miR-1260a, hsa-miR-6894-3p, hsa-miR-150-5p, hsa-miR-101-5p, hsa-miR-221-3p, hsa-miR-4525, hsa-miR-4645-5p, hsa-miR-4252, hsa-miR-3157-3p, hsa-miR-4312, hsa-miR-3665, hsa-miR-6734-5p, hsa-miR-668-3p, hsa-miR-3188, hsa-miR-574-5p, hsa-miR-4316, hsa-miR-668-5p, hsa-miR-3921, hsa-miR-24-2-5p, hsa-miR-374c-5p, hsa-miR-484, hsa-miR-4504,
hsa-miR-6826-5p, hsa-let-7c-3p, hsa-miR-520h, hsa-miR-4786-5p, hsa-miR-186-3p, hsa-miR-191-3p, hsa-miR-19b-3p, hsa-miR-7-5p, hsa-miR-6774-3p, hsa-miR-1224-5p, hsa-miR-6508-5p, hsa-miR-3606-3p, hsa-miR-3620-3p, hsa-miR-6845-5p, hsa-miR-4709-3p, hsa-miR-219a-2-3p, hsa-miR-4649-3p, hsa-miR-25-3p, hsa-miR-4422, hsa-miR-597-3p, hsa-miR-4659a-3p, hsa-miR-4429, hsa-miR-3942-5p, hsa-miR-4680-5p, hsa-miR-6128,
hsa-miR-660-3p, hsa-miR-6127, hsa-miR-1908-3p, hsa-miR-3909, hsa-miR-15a-3p, hsa-miR-181c-5p, hsa-miR-1301-3p, hsa-miR-3919, hsa-miR-520f-3p, hsa-miR-6753-3p, hsa-miR-548bb-3p, hsa-miR-4687-5p, hsa-miR-1910-5p, hsa-miR-548as-5p, hsa-miR-190b-5p, hsa-miR-3176, hsa-miR-577, hsa-miR-154-5p, hsa-miR-548y, hsa-miR-1913, hsa-miR-4751, hsa-miR-297, hsa-miR-10b-3p, hsa-miR-4795-5p, hsa-miR-6795-5p,
hsa-miR-7159-3p, hsa-miR-518d-5p, hsa-miR-6822-5p, hsa-miR-4290, hsa-miR-3914, hsa-miR-548u, hsa-miR-3168, hsa-miR-3074-5p, hsa-miR-6893-3p, hsa-miR-448, hsa-miR-182-3p, hsa-miR-548au-3p, hsa-miR-4303, hsa-miR-4437, hsa-miR-6801-3p, hsa-miR-208b-3p, hsa-miR-147a, hsa-miR-372-5p, hsa-miR-138-1-3p, hsa-miR-3127-3p, hsa-miR-100-5p, hsa-miR-6833-5p, hsa-miR-3679-5p, hsa-miR-6753-5p, hsa-miR-1289,
hsa-miR-4502, hsa-miR-3190-5p, hsa-miR-6125, hsa-miR-3936, hsa-miR-3185, hsa-miR-3121-3p, hsa-miR-3913-5p, hsa-miR-504-3p, hsa-miR-383-3p, hsa-miR-3151-5p, hsa-miR-3135a, hsa-miR-129-1-3p, hsa-miR-27b-5p, hsa-miR-340-3p, hsa-miR-30a-3p, hsa-miR-518f-5p, hsa-miR-6756-3p, hsa-miR-5000-3p, hsa-miR-6756-5p, hsa-miR-3145-5p, hsa-miR-148a-5p, hsa-miR-1304-5p, hsa-let-7a-2-3p, hsa-miR-5094, hsa-miR-6509-3p,
hsa-miR-1827, hsa-miR-6875-3p, hsa-miR-204-5p, hsa-miR-6812-5p, hsa-miR-455-3p, hsa-miR-6766-5p, hsa-miR-6874-3p, hsa-miR-3166, hsa-miR-519a-5p, hsa-miR-1277-5p, hsa-miR-5008-5p, hsa-miR-4531, hsa-miR-153-3p, hsa-miR-1255a, hsa-miR-5702, hsa-miR-4703-3p, hsa-miR-136-5p, hsa-miR-4689, hsa-miR-6882-3p, hsa-miR-4999-3p, hsa-miR-7854-3p, hsa-miR-128-3p, hsa-miR-6821-3p, hsa-miR-302c-3p, hsa-miR-449b-5p,
hsa-miR-3651, hsa-miR-5006-5p, hsa-miR-520a-3p, hsa-miR-548ap-3p, hsa-miR-29b-3p, hsa-miR-4435, hsa-miR-4802-3p, hsa-miR-4510, hsa-miR-5695, hsa-miR-6843-3p, hsa-miR-6729-3p, hsa-miR-92a-1-5p, hsa-miR-335-5p, hsa-miR-548bb-5p, hsa-miR-410-3p, hsa-miR-135b-5p, hsa-miR-6796-5p, hsa-miR-6073, hsa-miR-4516, hsa-miR-196a-3p, hsa-miR-6838-5p, hsa-miR-5582-3p, hsa-miR-4724-3p, hsa-miR-4682, hsa-miR-4721,
hsa-miR-3065-3p, hsa-miR-512-3p, hsa-miR-3194-5p, hsa-miR-4319, hsa-miR-2113, hsa-miR-186-5p, hsa-miR-31-5p, hsa-miR-4790-3p, hsa-miR-339-5p, hsa-miR-298, hsa-miR-887-5p, hsa-miR-4269, hsa-miR-127-3p, hsa-miR-6879-5p, hsa-miR-503-5p, hsa-miR-4700-3p, hsa-miR-664a-5p, hsa-miR-6895-3p, hsa-miR-6832-3p, hsa-miR-381-5p, hsa-miR-7976, hsa-miR-4456, hsa-miR-5583-3p, hsa-miR-6804-5p, hsa-miR-216a-5p,
hsa-miR-602, hsa-miR-587, hsa-miR-4328, hsa-miR-3927-5p, hsa-miR-5007-5p, hsa-miR-4726-3p, hsa-miR-92a-2-5p, hsa-miR-4683, hsa-miR-6732-3p, hsa-miR-1321, hsa-miR-505-3p, hsa-miR-4455, hsa-miR-1292-3p, hsa-miR-2278, hsa-miR-9500, hsa-miR-4265, hsa-miR-6782-5p, hsa-miR-6750-5p, hsa-miR-663a, hsa-miR-4710, hsa-miR-623, hsa-miR-3132, hsa-miR-6772-5p, hsa-miR-4313, hsa-miR-6883-5p,
hsa-miR-3165, hsa-miR-376b-5p, hsa-miR-4653-3p, hsa-miR-548o-5p, hsa-miR-4507, hsa-miR-3150b-3p, hsa-miR-548ay-3p, hsa-miR-1324, hsa-miR-6856-5p, hsa-miR-140-3p, hsa-miR-148a-3p, hsa-miR-6752-5p, hsa-miR-3180, hsa-miR-3925-5p, hsa-miR-34b-5p, hsa-miR-5694, hsa-miR-1205, hsa-miR-7114-3p, hsa-miR-8073, hsa-miR-4452, hsa-miR-4800-5p, hsa-miR-6081, hsa-miR-487b-3p, hsa-miR-5186, hsa-miR-141-3p,
hsa-miR-6501-3p, hsa-miR-3912-3p, hsa-miR-6831-3p, hsa-miR-632, hsa-miR-1296-3p, hsa-miR-4685-3p, hsa-miR-4758-3p, hsa-miR-1260b, hsa-miR-4668-5p, hsa-miR-6751-5p, hsa-miR-4763-3p, hsa-miR-8055, hsa-miR-890, hsa-miR-212-3p, hsa-miR-6869-5p, hsa-miR-6715b-3p, hsa-miR-6795-3p, hsa-miR-4773, hsa-miR-548am-5p, hsa-miR-4480, hsa-miR-6779-5p, hsa-miR-299-3p, hsa-miR-3681-3p, hsa-miR-4538, hsa-miR-760,
hsa-miR-4654, hsa-miR-4777-3p, hsa-miR-4762-3p, hsa-miR-4747-3p, hsa-miR-219a-5p, hsa-miR-6819-5p, hsa-miR-365a-3p, hsa-miR-548w, hsa-miR-658, hsa-miR-5100, hsa-miR-4789-3p, hsa-miR-7113-3p, hsa-miR-6817-3p, hsa-miR-93-5p, hsa-miR-203b-5p, hsa-miR-7977, hsa-miR-3148, hsa-miR-550b-2-5p, hsa-miR-200a-3p, hsa-miR-3160-5p, hsa-miR-3617-5p, hsa-miR-1225-3p, hsa-miR-525-5p, hsa-miR-1197, hsa-miR-3689f,
hsa-miR-6791-5p, hsa-miR-548at-3p, hsa-miR-491-3p, hsa-miR-375-3p, hsa-miR-3161, hsa-miR-3116, hsa-miR-3149, hsa-miR-548s, hsa-miR-548j-3p, hsa-miR-6737-3p, hsa-miR-6750-3p, hsa-miR-4301, hsa-miR-185-3p, hsa-miR-6889-3p, hsa-miR-10b-5p, hsa-miR-548ab, hsa-miR-3609, hsa-miR-376c-5p, hsa-miR-7111-3p, hsa-miR-6744-3p, hsa-miR-1972, hsa-miR-6729-5p, hsa-miR-148b-3p, hsa-miR-4797-5p, hsa-miR-454-5p,
hsa-miR-5087, hsa-miR-6852-3p, hsa-miR-17-5p, hsa-miR-6746-5p, hsa-miR-626, hsa-miR-6796-3p, hsa-miR-451a, hsa-miR-4292, hsa-miR-5196-3p, hsa-miR-4428, hsa-miR-3619-5p, hsa-miR-5587-5p, hsa-miR-301a-5p, hsa-miR-16-2-3p, hsa-miR-362-5p, hsa-miR-4524a-3p, hsa-miR-4713-5p, hsa-miR-605-3p, hsa-miR-4640-5p, hsa-miR-6716-5p, hsa-miR-301b-5p, hsa-miR-8071, hsa-miR-6765-3p, hsa-miR-3122, hsa-miR-3125,
hsa-miR-4441, hsa-miR-299-5p, hsa-miR-182-5p, hsa-miR-1200, hsa-miR-6847-5p, hsa-miR-6516-5p, hsa-miR-5001-5p, hsa-miR-3202, hsa-miR-6736-3p, hsa-miR-4720-3p, hsa-miR-3922-5p, hsa-miR-522-3p, hsa-miR-181d-5p, hsa-miR-4323, hsa-miR-10a-3p, hsa-miR-579-3p, hsa-miR-627-5p, hsa-miR-3689c, hsa-miR-5572, hsa-miR-329-3p, hsa-miR-6718-5p, hsa-miR-612, hsa-miR-6739-3p, hsa-miR-146b-3p, hsa-miR-3199,
hsa-miR-7159-5p, hsa-miR-4650-5p, hsa-miR-7156-5p, hsa-miR-6853-5p, hsa-miR-762, hsa-miR-6736-5p, hsa-miR-4310, hsa-miR-6511a-5p, hsa-miR-1291, hsa-miR-591, hsa-miR-6829-5p, hsa-miR-6822-3p, hsa-miR-888-5p, hsa-miR-4287, hsa-miR-7153-3p, hsa-miR-4482-5p, hsa-miR-4443, hsa-miR-143-3p, hsa-miR-497-3p, hsa-miR-6830-5p, hsa-miR-4251, hsa-miR-6732-5p, hsa-miR-7153-5p, hsa-miR-3691-3p, hsa-miR-138-5p,
hsa-miR-4645-3p, hsa-miR-6763-5p, hsa-miR-520g-5p, hsa-miR-1233-5p, hsa-miR-518e-5p, hsa-miR-548ao-5p, hsa-miR-4676-5p, hsa-miR-4635, hsa-miR-34b-3p, hsa-miR-324-5p, hsa-miR-1238-3p, hsa-miR-6813-5p, hsa-let-7f-5p, hsa-miR-6808-3p, hsa-miR-660-5p, hsa-miR-6511b-5p, hsa-miR-8077, hsa-miR-466, hsa-miR-1236-5p, hsa-miR-3170, hsa-miR-656-5p, hsa-miR-4295, hsa-miR-6800-3p, hsa-miR-4752, hsa-miR-1183,
hsa-miR-532-3p, hsa-miR-6769a-5p, hsa-miR-3197, hsa-miR-381-3p, hsa-miR-935, hsa-miR-3613-3p, hsa-miR-649, hsa-miR-3972, hsa-miR-6818-3p, hsa-miR-629-5p, hsa-miR-135a-5p, hsa-miR-6738-5p, hsa-miR-141-5p, hsa-miR-4664-5p, hsa-miR-4495, hsa-miR-3173-5p, hsa-miR-1237-5p, hsa-miR-30e-5p, hsa-miR-3606-5p, hsa-miR-500a-5p, hsa-miR-5579-5p, hsa-miR-6749-3p, hsa-miR-6884-5p, hsa-miR-548ay-5p, hsa-miR-6506-5p,
hsa-miR-495-5p, hsa-miR-4742-3p, hsa-miR-759, hsa-miR-7155-3p, hsa-miR-3940-3p, hsa-miR-5692b, hsa-miR-6774-5p, hsa-miR-1287-5p, hsa-miR-2861, hsa-miR-3142, hsa-miR-483-5p, hsa-miR-30e-3p, hsa-miR-6752-3p, hsa-miR-875-5p, hsa-miR-4711-5p, hsa-miR-643, hsa-miR-1245b-5p, hsa-miR-100-3p, hsa-miR-3960, hsa-miR-6873-3p, hsa-miR-29b-2-5p, hsa-miR-550a-3p, hsa-miR-106a-3p, hsa-miR-624-3p, hsa-miR-545-5p,
hsa-miR-4632-5p, hsa-miR-4288, hsa-miR-433-3p, hsa-miR-6805-3p, hsa-miR-3157-5p, hsa-miR-6786-5p, hsa-miR-3922-3p, hsa-miR-133a-3p, hsa-miR-4281, hsa-miR-4271, hsa-miR-596, hsa-miR-8086, hsa-miR-380-3p, hsa-miR-548j-5p, hsa-miR-3929, hsa-miR-655-5p, hsa-miR-625-3p, hsa-miR-337-3p, hsa-miR-4691-5p, hsa-miR-6878-5p, hsa-miR-6776-3p, hsa-miR-3184-5p, hsa-miR-192-5p, hsa-miR-378j, hsa-miR-15a-5p,
hsa-miR-106b-5p, hsa-miR-613, hsa-miR-620, hsa-miR-6780a-3p, hsa-miR-6876-5p, hsa-miR-885-3p, hsa-miR-4658, hsa-miR-3975, hsa-miR-125b-2-3p, hsa-miR-4727-5p, hsa-miR-3187-5p, hsa-miR-500a-3p, hsa-miR-27b-3p, hsa-miR-4769-3p, hsa-miR-628-3p, hsa-miR-122-5p, hsa-miR-4666a-5p, hsa-miR-3688-3p, hsa-miR-3692-3p, hsa-miR-676-5p, hsa-miR-409-3p, hsa-miR-1179, hsa-miR-4454, hsa-miR-6781-3p, hsa-miR-4291,
hsa-miR-6814-5p, hsa-miR-138-2-3p, hsa-miR-3691-5p, hsa-miR-130b-5p, hsa-miR-6876-3p, hsa-miR-4653-5p, hsa-miR-548ag, hsa-miR-4458, hsa-miR-637, hsa-miR-4697-3p, hsa-miR-1180-5p, hsa-miR-1258, hsa-miR-7846-3p, hsa-miR-96-3p, hsa-miR-3683, hsa-miR-19b-1-5p, hsa-miR-4641, hsa-miR-4481, hsa-miR-767-3p, hsa-miR-6500-3p, hsa-miR-520e-3p, hsa-miR-5004-5p, hsa-miR-4537, hsa-miR-4780, hsa-miR-2909,
hsa-miR-3130-5p, hsa-miR-6799-3p, hsa-miR-4643, hsa-miR-20b-5p, hsa-miR-6515-5p, hsa-miR-4446-5p, hsa-miR-488-3p, hsa-miR-3139, hsa-miR-6508-3p, hsa-miR-1249-5p, hsa-miR-199b-5p, hsa-miR-1343-5p, hsa-miR-98-3p, hsa-miR-5001-3p, hsa-miR-4722-5p, hsa-let-7a-5p, hsa-miR-891b, hsa-miR-130b-3p, hsa-miR-7845-5p, hsa-miR-1193, hsa-miR-29a-5p, hsa-miR-1910-3p, hsa-miR-6888-5p, hsa-miR-3934-3p, hsa-miR-4434,
hsa-miR-646, hsa-miR-26b-5p, hsa-miR-3184-3p, hsa-miR-6133, hsa-miR-4330, hsa-miR-874-3p, hsa-miR-374a-3p, hsa-miR-4468, hsa-miR-365b-5p, hsa-miR-548au-5p, hsa-miR-4306, hsa-miR-501-5p, hsa-miR-2276-3p, hsa-miR-149-3p, hsa-miR-5197-5p, hsa-miR-4433b-3p, hsa-miR-708-5p, hsa-miR-1227-5p, hsa-miR-4700-5p, hsa-miR-203a-5p, hsa-miR-6742-5p, hsa-miR-3123, hsa-miR-4758-5p, hsa-miR-1248, hsa-miR-3133,
hsa-miR-5187-3p, hsa-miR-541-3p, hsa-miR-125b-5p, hsa-miR-3622a-5p, hsa-miR-6817-5p, hsa-miR-16-5p, hsa-miR-7973, hsa-miR-199a-5p, hsa-miR-181d-3p, hsa-miR-3689b-3p, hsa-miR-6842-5p, hsa-miR-3978, hsa-miR-1307-3p, hsa-miR-1178-5p, hsa-miR-128-2-5p, hsa-miR-505-5p, hsa-miR-1273h-5p, hsa-miR-6502-3p, hsa-miR-8084, hsa-miR-6077, hsa-miR-6505-5p, hsa-miR-548aq-3p, hsa-miR-548ad-5p, hsa-miR-345-3p, hsa-miR-199a-3p,
hsa-miR-371b-3p, hsa-miR-662, hsa-miR-4697-5p, hsa-miR-1911-3p, hsa-miR-6758-3p, hsa-miR-3680-5p, hsa-let-7e-5p, hsa-miR-103a-3p, hsa-miR-4748, hsa-miR-6825-5p, hsa-miR-101-3p, hsa-miR-519e-5p, hsa-miR-1207-3p, hsa-miR-6887-5p, hsa-miR-6871-5p, hsa-miR-4652-3p, hsa-miR-6870-3p, hsa-miR-8054, hsa-miR-7111-5p, hsa-miR-17-3p, hsa-miR-1264, hsa-let-7a-3p, hsa-miR-4699-3p, hsa-miR-4296, hsa-miR-452-3p,
hsa-miR-4639-3p, hsa-miR-1251-5p, hsa-miR-200b-3p, hsa-miR-6165, hsa-miR-363-3p, hsa-miR-1306-5p, hsa-miR-5591-5p, hsa-miR-4294, hsa-miR-6129, hsa-miR-20a-3p, hsa-miR-6715b-5p, hsa-miR-4717-5p, hsa-miR-3163, hsa-miR-548aa, hsa-miR-6819-3p, hsa-miR-6769b-5p, hsa-miR-183-5p, hsa-miR-6126, hsa-miR-5590-3p, hsa-miR-2392, hsa-miR-4707-3p, hsa-miR-8075, hsa-miR-4518, hsa-miR-4723-3p, hsa-miR-1237-3p,
hsa-miR-5690, hsa-miR-5088-3p, hsa-miR-5009-5p, hsa-miR-130a-3p, hsa-miR-6130, hsa-miR-6880-5p, hsa-miR-7110-5p, hsa-miR-6072, hsa-miR-5581-5p, hsa-miR-200c-5p, hsa-miR-3164, hsa-miR-4775, hsa-miR-1202, hsa-miR-340-5p, hsa-miR-3127-5p, hsa-miR-26a-1-3p, hsa-miR-363-5p, hsa-miR-3682-3p, hsa-miR-6798-5p, hsa-miR-6827-3p, hsa-miR-99b-3p, hsa-miR-4289, hsa-miR-3616-5p, hsa-miR-7107-3p, hsa-miR-3117-5p,
hsa-miR-527, hsa-miR-3664-3p, hsa-miR-6874-5p, hsa-miR-6134, hsa-miR-181a-2-3p, hsa-miR-4457, hsa-miR-1236-3p, hsa-miR-3686, hsa-miR-6858-5p, hsa-miR-6124, hsa-miR-509-5p, hsa-miR-198, hsa-miR-600, hsa-miR-557, hsa-miR-7703, hsa-miR-5195-5p, hsa-miR-4530, hsa-miR-4642, hsa-miR-4280, hsa-miR-519b-5p, hsa-miR-1343-3p, hsa-miR-4436b-3p, hsa-miR-6790-3p, hsa-miR-7974, hsa-miR-3169,
hsa-miR-143-5p, hsa-miR-499b-3p, hsa-miR-3684, hsa-miR-7843-5p, hsa-miR-4463, hsa-miR-520c-3p, hsa-miR-6834-5p, hsa-miR-520c-5p, hsa-miR-4674, hsa-miR-6892-5p, hsa-miR-942-5p, hsa-miR-3194-3p, hsa-miR-3126-5p, hsa-miR-4688, hsa-miR-4309, hsa-miR-641, hsa-miR-26a-5p, hsa-miR-8087, hsa-miR-548x-5p, hsa-miR-3926, hsa-miR-1914-5p, hsa-miR-2116-3p, hsa-miR-645, hsa-miR-4493, hsa-miR-595,
hsa-miR-6776-5p, hsa-miR-4282, hsa-let-7c-5p, hsa-miR-3155a, hsa-miR-4735-3p, hsa-miR-5589-3p, hsa-miR-6851-5p, hsa-miR-431-5p, hsa-miR-556-5p, hsa-miR-4432, hsa-miR-6768-3p, hsa-miR-1234-3p, hsa-miR-4779, hsa-miR-1231, hsa-miR-6815-5p, hsa-miR-1295b-5p, hsa-miR-892a, hsa-miR-3907, hsa-miR-194-5p, hsa-miR-139-5p, hsa-miR-522-5p, hsa-miR-374a-5p, hsa-miR-4524b-3p, hsa-miR-361-3p, hsa-miR-4735-5p,
hsa-miR-2053, hsa-miR-1228-3p, hsa-miR-582-5p, hsa-miR-3189-3p, hsa-miR-548aj-3p, hsa-miR-7110-3p, hsa-miR-6086, hsa-miR-6722-3p, hsa-miR-939-3p, hsa-miR-6894-5p, hsa-miR-6839-3p, hsa-miR-6802-3p, hsa-miR-4286, hsa-miR-6827-5p, hsa-miR-6890-5p, hsa-miR-518c-5p, hsa-miR-6859-5p, hsa-miR-6806-5p, hsa-miR-3605-5p, hsa-miR-6730-5p, hsa-miR-524-3p, hsa-miR-4444, hsa-miR-6783-5p, hsa-miR-1185-1-3p, hsa-miR-4733-3p,
hsa-miR-106b-3p, hsa-miR-4491, hsa-miR-223-5p, hsa-miR-3666, hsa-miR-5194, hsa-miR-3156-5p, hsa-miR-513b-3p, hsa-miR-4756-5p, hsa-miR-6789-5p, hsa-miR-6868-3p, hsa-miR-4722-3p, hsa-miR-541-5p, hsa-miR-5193, hsa-miR-4762-5p, hsa-miR-2355-5p, hsa-miR-485-3p, hsa-miR-4804-5p, hsa-miR-8064, hsa-miR-7152-3p, hsa-miR-6800-5p, hsa-miR-6735-5p, hsa-miR-4694-5p, hsa-miR-4300, hsa-miR-155-3p, hsa-miR-6781-5p,
hsa-miR-548c-3p, hsa-miR-6755-5p, hsa-miR-6895-5p, hsa-miR-4765, hsa-miR-6083, hsa-miR-4728-3p, hsa-miR-382-3p, hsa-miR-567, hsa-miR-369-3p, hsa-miR-6780b-3p, hsa-miR-99a-5p, hsa-miR-6845-3p, hsa-miR-1252-3p, hsa-miR-939-5p, hsa-miR-597-5p, hsa-miR-9-3p, hsa-miR-5587-3p, hsa-miR-216b-3p, hsa-miR-193b-5p, hsa-miR-622, hsa-miR-2115-5p, hsa-miR-5584-3p, hsa-miR-6801-5p, hsa-miR-571, hsa-miR-424-5p,
hsa-miR-548ar-5p, hsa-miR-485-5p, hsa-miR-3674, hsa-miR-6861-5p, hsa-miR-3671, hsa-miR-20b-3p, hsa-miR-140-5p, hsa-miR-423-5p, hsa-miR-6839-5p, hsa-miR-452-5p, hsa-miR-589-5p, hsa-miR-6791-3p, hsa-miR-5006-3p, hsa-miR-1245b-3p, hsa-miR-222-3p, hsa-miR-302a-3p, hsa-miR-4726-5p, hsa-miR-379-5p, hsa-miR-1226-3p, hsa-miR-1587, hsa-miR-6868-5p, hsa-miR-559, hsa-miR-6797-3p, hsa-miR-1286, hsa-miR-4768-5p,
hsa-miR-1908-5p, hsa-miR-205-5p, hsa-miR-548ac, hsa-miR-32-3p, hsa-miR-302c-5p, hsa-miR-193a-3p, hsa-miR-3613-5p, hsa-miR-3167, hsa-miR-202-5p, hsa-miR-6788-5p, hsa-miR-23b-5p, hsa-miR-376c-3p, hsa-miR-133b, hsa-miR-320c, hsa-miR-450a-1-3p, hsa-miR-548d-3p, hsa-miR-6847-3p, hsa-miR-6731-3p, hsa-miR-1296-5p, hsa-miR-874-5p, hsa-miR-6878-3p, hsa-miR-6088, hsa-miR-1912-3p, hsa-miR-3529-5p, hsa-miR-4760-3p,
hsa-miR-627-3p, hsa-miR-2114-3p, hsa-miR-3622a-3p, hsa-miR-3928-3p, hsa-miR-6131, hsa-miR-665, hsa-miR-6831-5p, hsa-miR-4261, hsa-miR-548f-5p, hsa-miR-548c-5p, hsa-miR-4789-5p, hsa-miR-4651, hsa-miR-4671-5p, hsa-miR-190a-3p, hsa-miR-764, hsa-miR-615-3p, hsa-miR-6757-3p, hsa-miR-1268a, hsa-miR-197-3p, hsa-miR-4777-5p, hsa-miR-875-3p, hsa-miR-3150a-3p, hsa-miR-4786-3p, hsa-miR-4804-3p, hsa-miR-5003-5p,
hsa-miR-187-3p, hsa-miR-7847-3p, hsa-miR-3658, hsa-miR-4769-5p, hsa-miR-4277, hsa-miR-106a-5p, hsa-miR-2467-5p, hsa-miR-4732-3p, hsa-miR-3147, hsa-miR-6812-3p, hsa-miR-6787-5p, hsa-miR-4749-3p, hsa-miR-31-3p, hsa-miR-432-5p, hsa-miR-652-3p, hsa-miR-411-5p, hsa-miR-4314, hsa-miR-4707-5p, hsa-miR-548b-5p, hsa-miR-4318, hsa-miR-4698, hsa-miR-3120-3p, hsa-miR-6841-3p, hsa-miR-548av-3p, hsa-miR-1301-5p,
hsa-miR-941, hsa-miR-6090, hsa-miR-4756-3p, hsa-miR-301a-3p, hsa-miR-4776-3p, hsa-miR-5007-3p, hsa-miR-515-5p, hsa-miR-548ae-3p, hsa-miR-4704-5p, hsa-miR-494-3p, hsa-miR-610, hsa-miR-129-5p, hsa-miR-548t-3p, hsa-miR-6722-5p, hsa-miR-2467-3p, hsa-miR-127-5p, hsa-miR-205-3p, hsa-miR-5579-3p, hsa-miR-4433a-5p, hsa-miR-548k, hsa-miR-670-5p, hsa-miR-1976, hsa-miR-525-3p, hsa-miR-28-3p, hsa-miR-648
